# 12919684

Organism: Mus musculus
Source: miEAA, miRBase Pubmed precursor

microRNAs (60):
mmu-let-7c-1 mmu-let-7c-2 mmu-let-7d mmu-mir-106a mmu-mir-106b mmu-mir-124-1 mmu-mir-124-2 mmu-mir-124-3 mmu-mir-127 mmu-mir-130a mmu-mir-130b mmu-mir-141 mmu-mir-142a mmu-mir-143 mmu-mir-15a mmu-mir-15b mmu-mir-16-1 mmu-mir-16-2 mmu-mir-183 mmu-mir-18a mmu-mir-193a mmu-mir-199a-1 mmu-mir-199a-2 mmu-mir-19b-1 mmu-mir-19b-2
mmu-mir-20a mmu-mir-21a mmu-mir-22 mmu-mir-24-1 mmu-mir-24-2 mmu-mir-26b mmu-mir-27a mmu-mir-27b mmu-mir-290a mmu-mir-291a mmu-mir-292a mmu-mir-293 mmu-mir-294 mmu-mir-295 mmu-mir-296 mmu-mir-297a-1 mmu-mir-297a-2 mmu-mir-298 mmu-mir-299a mmu-mir-29a mmu-mir-29b-1 mmu-mir-29b-2 mmu-mir-300 mmu-mir-301a mmu-mir-302a
mmu-mir-30e mmu-mir-31 mmu-mir-34a mmu-mir-34b mmu-mir-34c mmu-mir-92a-1 mmu-mir-92a-2 mmu-mir-93 mmu-mir-96 mmu-mir-99b
